GO0007566 embryo implantation
Rattus norvegicus, miEAA, miRWalk GO mature

microRNAs (10):
- rno-miR-125a-5p
- rno-miR-132-3p
- rno-miR-27a-3p
- rno-miR-27b-3p
- rno-miR-290
- rno-miR-292-5p
- rno-miR-29b-3p
- rno-miR-338-3p
- rno-miR-494-3p
- rno-miR-664-3p
